Organism: Schizosaccharomyces pombe
Source: Gene Ontology annotations
Aspect: molecular function
Evidence codes: EXP inferred from experiment; IDA direct assay

Genes annotated directly (2):
- brl1: enables, IDA (has input htb1) PMID:17363370
- brl2: enables, EXP (has input htb1) PMID:17363370

Complexes and other annotated entities (1):
- Histone H2B ubiquitin ligase complex: enables, IDA PMID:17363370

GO term: histone H2B C-terminal K residue ubiquitin ligase activity
Catalysis of the transfer of a ubiquitin molecule to a histone 2B at the conserved C-terminal lysine (K) residue. The last K residue is at position 119 in fission yeast, 123 in budding yeast, and 120 in mammals.
Identifier: GO:0140850
Synonyms: histone H2B conserved C-terminal lysine ubiquitin ligase activity; histone H2B-K120 ubiquitin ligase activity; histone H2BK120 ubiquitin ligase activity; histone ubiquitin ligase activity (H2B-K120 specific)
Parent terms: is a histone H2B ubiquitin ligase activity
